# post-embryonic forelimb morphogenesis

Organism: Bos taurus
Source: Gene Ontology annotations
Aspect: biological process
Evidence codes: IEA electronic annotation

The process, occurring after embryonic development, by which the anatomical structures of the forelimb are generated and organized. The forelimbs are the front limbs of an organism.

Genes annotated directly (1):
- VPS54 (VPS54 subunit of GARP complex): involved in, IEA

Identifier: GO:0035128
Parent terms: is a post-embryonic limb morphogenesis; is a forelimb morphogenesis
